# ZNF284 (zinc finger protein 284)

Organism: Homo sapiens
Source: ChEA3 tissue library, all tissues
Content: genes co-expressed with the factor in samples of this tissue

Co-expressed genes (300):
OR7E28P, NSF, CSNK1A1, IFT80, LINC03043, RAB22A, UBA52P5, CTD-2272G21.2, ACTG1P12, POTEKP, SLC60A1, AC017081.1, AC017081.3, AC109486.1, IL20RA, GPRASP2, EYS, HYKK, ARID2, RP11-163O19.8, MAP3K13, CTD-2651B20.5, ATP8A2P2, CNTNAP5, AL023875.1,
UGT2A1, VPS53, RP11-848P1.9, MTCYBP18, PCDHB1, PCDHA4, RP11-193H5.7, RP11-724O16.1, C2orf76, ZDHHC8BP, RAD52, MTHFD2P1, CGRRF1, WDR20, KRTAP3-1, FITM2, KMT2C, RP11-628J14.1, MARCKSL1P2, RP11-411B10.4, ABC7-42418200C9.1, ARMC1, SCN11A, LRTM1, NXF1,
SGCE, GPLD1, RGSL1, ZNF688, CYP20A1, RP11-307A17.2, CCDC77, CAMKK1, PIAS2, SYT14, ICA1L, AKR1B15, SPATA6L, CNR2, RP11-515E23.1, ZNF414, SST, RP5-1000K24.2, SOX4, ALG14, PDZD7, TAF1A, PAFAH1B2, RP11-354K4.1, TCF23,
RP11-266L9.1, RP11-15G8.1, RBBP4P5, RHD, CACUL1, CDKL1, ZPR1P1, TLK1, RSKR, KIN, RIMS2, RP11-551L14.4, PGBD4, ZNF66, NOVA2, SRGAP2C, MTND3P25, NR0B1, ZNF527, CTD-2521M24.4, CBLN4, MIXL1, AFMID, TFAP4, SPATA4,
CABP4, NOG, VPS45, RP11-229P13.2, CHST5, AC004158.1, ZNF891, MMS22L, MTND2P16, SUZ12P1, HMGN1P14, SUGT1, ZNF557, ZNF320, NHLRC3, SLC25A5P4, SERTAD4BP, RP11-446H18.1, HRH4, MAS1, WDR31, EFNA5, SAMD8, UBE2G2, PPP1CB,
TCF4, PEAK3, GRK4, CYP4F11, ZNF570, ATRX, MYO3B, MINAR2, RP3-499B10.3, RP11-111M22.2, ZNF568, LPIN3, TMEM33, ZBTB8A, RP11-43P5.1, THAP5, TMEM213, PTGIR, MOGAT3, DNMT3A, ZNF70, RGS20, LRRC37A, GSTO2, VNN3P,
OLA1P3, PIGP, OPRD1, FAM124A, RAD54L2, DCLRE1C, SAMD15, MARVELD2, SPATA17, TTC39C, ZNF426, SDHAF4, OR7D2, RP11-93O17.2, CPEB1, RP11-358L22.2, CTC-512J14.7, CTC-281F24.3, ZNF793, C10orf95, ZNF519, MEIOC, ZYG11A, SHOX, ASPA,
BCL10, RP11-461G12.2, USHBP1, CHRNA7, VN1R2, RALGAPA1, PSPN, TSBP1, EMX2, SLC9A4, HNRNPA1P54, MTATP6P2, MAPRE2, ZNF665, RBBP4P1, GPR35, CNTLN, ANKRD10, MTND4P24, RP11-179A10.2, PGBD1, FAM76A, ZNF483, KSR2, CEP43,
TMEM266, TRAPPC12, GOSR1, PDGFA, BROX, ACTG1P18, IAH1, FOXL2NB, LRRC74B, C6orf62, KCNMB1, CATSPERG, LHFPL5, PARD6B, NCMAP, RP11-503N18.5, DCUN1D3, AC008686.1, HSPE1-MOB4, PGBD2, MORN3, RP11-484L7.1, PDE6A, PPIL6, AC000367.1,
ZNF814, Z97634.3, AL354828.2, RP1-34L19.1, GAN, ZNF836, RPS2P45, RRN3P1, ZBTB8B, SULT1A1, CFAP92, GPR85, HELLS, MTRF1, EPS15P1, FAM227A, ZNF725P, C2orf92, LPAL2, ASB3, ZNF286B, ZNF461, INO80C, NUGGC, CNDP1,
CIROZ, OR52N4, SLC60A2P1, ZNF594, ZNF431, CAPZA1, SRGAP2B, TRIM72, C1orf146, AP4S1, RP4-635E18.9, LCLAT1, RP11-809N15.3, RP11-113I24.1, GCM1, ZNG1E, FSD2, AMZ2P1, RBBP4, FANCL, TRIM45, CFAP97D1, SFXN2, MTND6P25, RARS2,
SKIDA1, CADPS, SAR1A, USP9YP21, ACTBP2, RP11-617J18.1, NAGPA, IZUMO2, TBC1D32, GALR1, AL353898.1, GSG1, AC073055.2, RP11-226E21.4, ZNF578, ZNF329, METTL2A, SLC22A11, CRB1, RPS3AP46, DPYSL2, NXNL2, RP11-154D6.2, EXOSC6, BRD3
